# Throat pain

Organism: Homo sapiens
Source: Enrichr library PheWeb 2019
Set type: genes mapped to variants associated with a trait
Resource: http://pheweb.sph.umich.edu/

Genes (13):
- GRIK1 (glutamate ionotropic receptor kainate type subunit 1)
- LRRTM4 (leucine rich repeat transmembrane neuronal 4)
- SCN5A (sodium voltage-gated channel alpha subunit 5)
- SEMA6A (semaphorin 6A)
- GSE1 (Gse1 coiled-coil protein)
- EGFR (epidermal growth factor receptor)
- OSTF1 (osteoclast stimulating factor 1)
- RIMS1 (regulating synaptic membrane exocytosis 1)
- CAMTA1 (calmodulin binding transcription activator 1)
- LCP2 (lymphocyte cytosolic protein 2)
- FOXG1 (forkhead box G1)
- SMARCA5 (SNF2 related chromatin remodeling ATPase 5)
- PRDM10 (PR/SET domain 10)
